Organism: Dictyostelium discoideum
Source: Gene Ontology annotations
Aspect: biological process
Evidence codes: IBA biological aspect of ancestor; IEA electronic annotation

Genes annotated directly (1):
- psmD9: involved in, IEA; IBA

GO term: proteasome regulatory particle assembly
The aggregation, arrangement and bonding together of a mature, active proteasome regulatory particle complex.
Identifier: GO:0070682
Synonyms: proteasome regulatory complex assembly
Parent terms: is a proteasome assembly
